Organism: Danio rerio
Source: Gene Ontology annotations
Aspect: biological process
Evidence codes: IBA biological aspect of ancestor; IDA direct assay; IEA electronic annotation; IMP mutant phenotype

Genes annotated directly (2):
- dand5 (DAN domain BMP antagonist family member 5): acts upstream of or within, IDA PMID:15084459; IMP PMID:15084459 | involved in, IEA
- fsta (follistatin a): involved in, IBA

Further genes annotated to more specific terms (4):
nomo, ncln, ldb2a, dact2

GO term: negative regulation of activin receptor signaling pathway
Any process that stops, prevents, or reduces the frequency, rate or extent of the activity of any activin receptor signaling pathway.
Identifier: GO:0032926
Synonyms: down regulation of activin receptor signaling pathway; down-regulation of activin receptor signaling pathway; downregulation of activin receptor signaling pathway; negative regulation of activin receptor signalling pathway
Parent terms: is a regulation of activin receptor signaling pathway; is a negative regulation of transmembrane receptor protein serine/threonine kinase signaling pathway
Regulates: negatively regulates activin receptor signaling pathway
Child terms with annotated genes: negative regulation of nodal signaling pathway (4)
